Organism: Homo sapiens
Source: Harmonizome
curated annotations of genes with molecular functions

isoprenoid diphosphate phosphatase activity: PLPP6
histone H3K79 methyltransferase activity: DOT1L
  Catalysis of the reaction: S-adenosyl-L-methionine + histone H3 L-lysine (position 79) = S-adenosyl-L-homocysteine + histone H3 N6-methyl-L-lysine (position 79). This reaction is the addition of a methyl group onto lysine at position 79 of the histone H3 protein. (Gene Ontology, GO_0031151)
S-malonyltransferase activity: MCAT
  Catalysis of the transfer of a malonyl group to a sulfur atom on the acceptor molecule. (Gene Ontology, GO_0016419)
L-valine transmembrane transporter activity: SLC43A1
Mo-molybdopterin cofactor sulfurase activity: MOCOS
  Catalysis of the sulfurylation of the desulfo form of molybdenum cofactor (MoCo), a cofactor required for the activity of some enzymes, such as aldehyde oxidase. (Gene Ontology, GO_0008265)
D-aspartate transmembrane transporter activity: SLC1A1
deubiquitinase activator activity: SART3, TANK, VCP, WDR48
  Increases the activity of deubiquitinase, an enzyme that catalyzes the hydrolysis of various forms of polymeric ubiquitin sequences. (Gene Ontology, GO_0035800)
putrescine transmembrane transporter activity: SLC22A1, SLC22A2, SLC47A1
  Catalysis of the transfer of putrescine from one side of the membrane to the other. Putrescine is 1,4-diaminobutane, the polyamine formed by decarboxylation of ornithine and the metabolic precursor of spermidine and spermine. (Gene Ontology, GO_0015489)
histone H4R3 methyltransferase activity: PRMT1, PRMT5, PRMT6, PRMT7
  Catalysis of the reaction: S-adenosyl-L-methionine + (histone H4)-arginine (position 3) = S-adenosyl-L-homocysteine + (histone H4)-N-methyl-arginine (position 3). This reaction is the addition of a methyl group to arginine at position 3 of histone H4. (Gene Ontology, GO_0044020)
thiamine triphosphate phosphatase activity: THTPA
  Catalysis of the reaction: H(2)O + thiamine triphosphate = H(+) + phosphate + thiamine diphosphate. (Gene Ontology, GO_0050333)
integrin binding involved in cell-matrix adhesion: EMILIN1, MADCAM1
  Any integrin binding that occurs as part of the process of cell-matrix adhesion. (Gene Ontology, GO_0098640)
proteinase-activated receptor activity: F2R, GP1BA
high-affinity IgG receptor activity: FCGR1A
all-trans-decaprenyl-diphosphate synthase activity: PDSS1, PDSS2
choline dehydrogenase activity: CHDH
  Catalysis of the reaction: A + choline = AH(2) + betaine aldehyde. (Gene Ontology, GO_0008812)
histone serotonyltransferase activity: TGM2
DNA/DNA annealing activity: BLM, RECQL, RECQL4
deNEDDylase activity: COPS4, COPS5, OTUB1, SENP8, UCHL3, USP21
  Catalysis of the hydrolysis of NEDD8, a small ubiquitin-related modifier, from previously neddylated substrates. (Gene Ontology, GO_0019784)
U6 snRNA 3'-end binding: LSM3, METTL16
  Interacting selectively and non-covalently with the 3' end of the U6 small nuclear RNA (U6 snRNA). (Gene Ontology, GO_0030629)
C-rich strand telomeric DNA binding: NABP2
dimethylallyltranstransferase activity: FDPS
  Catalysis of the reaction: dimethylallyl diphosphate + isopentenyl diphosphate = diphosphate + geranyl diphosphate. (Gene Ontology, GO_0004161)
arsenite transmembrane transporter activity: GET3
  Catalysis of the transfer of arsenite from one side of a membrane to the other. (Gene Ontology, GO_0015105)
tyrosine-tRNA ligase activity: YARS1, YARS2
  Catalysis of the reaction: L-tyrosine + ATP + tRNA(Tyr) = L-tyrosyl-tRNA(Tyr) + AMP + diphosphate + 2 H(+). (Gene Ontology, GO_0004831)
histone H3K4 dimethyltransferase activity: NSD3
long-chain fatty acyl-CoA binding: ACOT7, LOC344967, PNPLA3, SCP2, TSPO
  Interacting selectively and non-covalently with a long-chain fatty acyl-CoA. A long-chain fatty acyl-CoA is any derivative of coenzyme A in which the sulfhydryl group is in a thioester linkage with a long-chain fatty-acyl group. Long-chain fatty-acyl-CoAs have chain lengths of C13 or more. (Gene Ontology, GO_0036042)
histone H2AR3 methyltransferase activity: PRMT6
  Catalysis of the reaction: S-adenosyl-L-methionine + (histone H2A)-arginine (position 3) = S-adenosyl-L-homocysteine + (histone H2A)-N-methyl-arginine (position 3). This reaction is the addition of a methyl group to arginine at position 3 of histone H2A. (Gene Ontology, GO_0070612)
histone kinase activity: BAZ1B, CDK1, CDK2
  Catalysis of the transfer of a phosphate group to a histone. Histones are any of a group of water-soluble proteins found in association with the DNA of plant and animal chromosomes. (Gene Ontology, GO_0035173)
pyruvate carboxylase activity: KRT17
  Catalysis of the reaction: ATP + bicarbonate + pyruvate = ADP + 2 H(+) + oxaloacetate + phosphate. (Gene Ontology, GO_0004736)
trans-hexaprenyltranstransferase activity: PDSS1, PDSS2
  Catalysis of the reaction: all-trans-hexaprenyl diphosphate + isopentenyl diphosphate = all-trans-heptaprenyl diphosphate + diphosphate. (Gene Ontology, GO_0000010)
mRNA guanylyltransferase activity: RNGTT
  Catalysis of the reaction: GTP + (5')pp-Pur-mRNA = diphosphate + G(5')ppp-Pur-mRNA; G(5')ppp-Pur-mRNA is mRNA containing a guanosine residue linked 5' through three phosphates to the 5' position of the terminal residue. (Gene Ontology, GO_0004484)

Collection: GO Molecular Function Annotations 2023
